Gene set: LATE-ONSET ALZHEIMERS DISEASE
Species: Homo sapiens
Database: Enrichr library GWAS Catalog 2025
Set type: genes mapped to variants associated with a trait
Resource: https://www.ebi.ac.uk/gwas

Genes (46):
ABCA8, AKR7A3, ANKRD22, AOX1, APOE, BAALC, BICRA, CDH1, CEP63, CIMAP3, COBL, COL25A1, DLC1, DNAH6, FAT3, GPR180, GTF2H3, HDAC9, HMCN1, HMGA2, IGSF23, IQGAP2, IRAK1BP1, JPH3, KSR2,
MECOM, NEK10, RASSF5, SCAPER, SEC24B, SELENOO, SELP, SESTD1, SHANK2, SLC10A2, SLMAP, SYNGAP1, TAFA5, TAS2R5, TBXAS1, TENM4, TFEB, TIMP2, TMCO4, UGT1A10, UGT1A8
